Organism: Mus musculus
Source: miEAA, GO Annotations indirect mature

microRNAs (33):
- mmu-miR-124-5p
- mmu-miR-1258-5p
- mmu-miR-125a-3p
- mmu-miR-133a-3p
- mmu-miR-149-5p
- mmu-miR-181a-5p
- mmu-miR-204-5p
- mmu-miR-22-5p
- mmu-miR-223-3p
- mmu-miR-3069-3p
- mmu-miR-3093-3p
- mmu-miR-3095-3p
- mmu-miR-324-3p
- mmu-miR-329-3p
- mmu-miR-340-5p
- mmu-miR-342-3p
- mmu-miR-343
- mmu-miR-3473c
- mmu-miR-362-3p
- mmu-miR-363-5p
- mmu-miR-377-3p
- mmu-miR-466f-3p
- mmu-miR-466q
- mmu-miR-467f
- mmu-miR-5626-3p
- mmu-miR-669c-3p
- mmu-miR-672-3p
- mmu-miR-686
- mmu-miR-6998-3p
- mmu-miR-7018-5p
- mmu-miR-7025-5p
- mmu-miR-7220-5p
- mmu-miR-7b-5p

microRNA set: brain-derived neurotrophic factor receptor signaling pathway (GO:0031547)
